Organism: Caenorhabditis elegans
Source: Alliance of Genome Resources disease annotations
Evidence codes: IEA electronic annotation

Associated genes (1):
- gon-4 (GON-4-like protein): implicated via orthology, IEA based on Gon4l (Mmu)

Further genes annotated to more specific terms (6):
ubh-1, ubh-2, ubh-3, ver-1, ver-3, ver-4

Disease: salivary gland cancer
An oral cavity cancer that is located in the salivary gland.
Identifier: DOID:8850
Synonyms: cancer of salivary gland; malignant neoplasm of salivary gland; malignant tumor of the salivary gland
Parent terms: is a oral cavity cancer; is a Salivary Gland Neoplasms
Child terms with annotated genes: salivary gland carcinoma (6)
